Transcription factor: EOMES (eomesodermin)
Organism: Homo sapiens
Source: ChEA3, ReMap ChIP-seq library
Content: genes near the strongest ChIP-seq peaks of the factor, merged over experiments

Putative targets (1446):
DUSP5, GSC, FLNB, EXT1, CER1, ZNF608, MIR302B, MIR302C, MIR302A, MIR302D, MIR367, SFRP1, APLNR, ISL1, RUNX1T1, ARL14, SPRED1, RNA5SP106, TSKU, CA2, PDLIM1, CA3-AS1, ARL4D, CECR3, RNU6-1137P,
OTX2, CCDC182, RNU6-740P, PANCR, SEMA3E, BMPER, ANKRD1, FOXA2, OTX2-AS1, SLAMF1, PRTG, RNU6-470P, MIR4729, PRDM1, HHIP-AS1, LINC00261, ADAMTS9-AS2, LINC00862, ELOVL6, MIR4683, RNU6-895P, KCNV2, MIR708, ZGRF1, LARP7,
SMAD3, FZD8, LNCNEF, RNU6-440P, TBX3, RNA5SP353, RN7SL177P, RNU6-410P, RNU6-842P, ETS1, LINC01331, MIR548AZ, SHISAL2B, ADAMTS9, PSKH2, MIXL1, LINC00910, MYOSLID, LINC01925, MIR4654, LAPTM4B, LIFR, ELL2, ABCB11, CLYBL-AS2,
GLRA4, GADD45A, RXRG, CRIPTO, RNU4-10P, RN7SL735P, RNU2-4P, NR1H4, ANKK1, CAMK2D, LINC01344, RNU6ATAC20P, NUAK1, LINC02028, RN7SL563P, DIAPH3, LRIG3, SCD5, NDST1-AS1, NDST1, RNU4-75P, HHIP, MRPS23, EOMES, GPX2,
SIPA1L2, MIR4794, LINC00430, DUSP29, ZEB2-AS1, ZNF532, GUCY1A1, HEXB, MIR2117HG, MIR2117, SSPN, FOXCUT, RNU6-752P, KLF6, PAFAH2, ZNF217, RNU6-406P, FOXC1, ROR2, PITX2, RNA5SP180, CFLAR, CSMD3, TCF7L1, ENC1,
FGD5, RN7SL461P, LGALSL, RNU6-175P, MIR1204, RNU6-756P, RNU6-1204P, LRRC2, LINC02051, CFAP97, IGSF21-AS1, MIR5579, RN7SL11P, TFG, SMIM2-AS1, RBM20, LEFTY1, LINC00501, LINC02084, RN7SKP115, EVX1, MAGEB3, BHLHE41, RN7SKP122, LINC01625,
SPATA46, MIR8063, CYP3A43, NEK2, RNU5F-7P, MYLK-AS1, ROR1, HACD2, FRRS1, RNU6-565P, CNGA3, PIK3CB, ZEB2, DACT1, SDC4, VWA5B1, PVT1, LINC01213, LINC01883, ZSWIM6, DPPA4, RNU7-45P, CASC11, RN7SL282P, HAS2,
LINC02290, EVX1-AS, MYC, MIR6741, NCOA1, LINC02094, LINC01993, PROX1, NBN, DECR1, PLXNA2, SYNDIG1L, PYCR2, MAGEB2, LINC01698, TAL2, COLEC12, CDC42EP4, MIR548W, PAPPA-AS2, LINC02240, DKK3, ANGPT2, CCKBR, RNU6-1306P,
ALDH1B1, MBD2, NAMA, LGI1, RNA5SP405, SNX25, TNFRSF11B, FRMPD2, HAS2-AS1, ATOH1, FGFR2, CSMD2-AS1, ZCCHC3, LAMA1, GPR39, CACHD1, NTRAS, GPC6, GATA4, HABP2, TLE2, GATA3-AS1, GAPLINC, GATA3, RNU6-692P,
NRP1, LINC01713, LINC01894, PIM2, MIR9-1HG, GRP, MSX2, RNA5SP136, TMEM31, LEFTY2, LINC01696, BAMBI, RN7SL398P, CBR4, ST6GALNAC3, PREX1, RN7SL474P, ENO1, ENO1-AS1, AXIN2, GALM, LCMT1-AS2, PROX1-AS1, SNORA37, LINC02192,
PLPP4, STRN3, LINC01508, ERBB2, VCL, MIR5588, MCF2L2, CAPN3, DUSP6, PHACTR2-AS1, RNU6-304P, HMGB4, RNU6-152P, AP4S1, C20orf96, MIR613, RNU6-318P, RGS1, VTRNA2-2P, RNU6-997P, RN7SL39P, SLC2A3, RNY4P17, LINC02898, LINC02011,
RNU6-194P, RN7SL63P, CASD1, EPHB3, RCAN2, RN7SL449P, RNU1-108P, MIR3918, SMC3, FAM222A, LRRTM1, LINC00880, ROSSALIND, MIR488, SHB, CDH2, PERP, SERINC3, LRIG1, THSD7A, LMO7DN-IT1, MIR378H, LINC01798, CMAS, LINC01866,
COMMD7, ZNF609, BCAT1, LMNTD1, MLIP-AS1, ALPK2, TP53BP2, DNMT3B, MIR583, YPEL2, KCNF1, ACSM4, RNA5SP164, RAB17, CCL2, DLG5-AS1, MIR548B, SOX17, MIR217, LINC02122, FREM1, RBFOX2, VCAN, RN7SKP90, LRRC2-AS1,
C14orf93, CELF2, PKDCC, MIR578, MIR6728, MIR5092, PRAG1, LINC01356, RN7SL108P, LHX8, CMKLR2, RNA5SP256, LINC02024, SRP9, DLG5, RNA5SP75, DLGAP1-AS1, LINC01954, MIR7845, MRPL16, ADD3, SERP2, AFM, NHSL3, IL17RD,
LINC01911, KLF7, FYB2, MYO10, EHHADH, LINC02500, NHLH2, MIR548D2, RNU1-58P, VSTM5, RN7SKP200, RNU6-1026P, ZNF396, CNGA4, FHIP1B, B3GNT5, SLC27A6, TSPAN8, SMPX, SPATA9, GLRX, MIR5584, RNY1P8, RNA5SP457, LINC02694,
EGFLAM-AS3, MIR4714, PMEPA1, NRP2, PGAP3, SPON1-AS1, EML4, MAGEB4, LIPM, RNA5SP322, MACROH2A2, LAPTM4A, RNF43, LINC02221, ZFP36L1, DDX47, SH2D1B, LINC01895, RNU6-8, RNU6-7, SOD3, FZD2, USP3, MAP3K13, RN7SKP262,
LINC01985, RNU6-1151P, USP53, LINC02268, SYS1, TIMP3, EPB41L4A, RNU1-33P, ACOX1, EPB41L4A-DT, CYP1B1, TEN1-CDK3, TYRO3, TEN1, RNU6-745P, ILDR1, C1orf226, CDC50A, TNS4, CNGA1, RN7SL732P, CLVS2, RNA5SP349, PTPRG, LINC02551,
CEP192, NKILA, SLC35A2, LINC03042, MGST2, RN7SKP169, CDC27, LINC01840, BMP2, MESP2, LINC01805, DACT2, PAX7, TNFSF8, RN7SL356P, SNORA74A, GATA6-AS1, GATA6, PSMB5, MIR4268, LINC01803, LINC01004, TENM4, AKAP13, MIR7706,
FMOD, ZMYND8, ODF4, SYS1-DBNDD2, ESRRG, KMT2E, S100A10, LINC02026, TBX20, KMT2E-AS1, RNU7-88P, TMEM9, BBOX1-AS1, WLS, TNRC18, LGR5, RNU6-1067P, C8orf58, DIAPH3-AS2, SIRPA, UPK2, MIR624, MAGEB1, RN7SKP94, SLC6A1,
LINC02324, RNU6-715P, MIR216A, B4GALT5, RNA5SP366, LINC00994, BCL9L, KCTD1, MIR4704, RNU5A-8P, MIR652, RNA5SP151, LINC01141, GPR15, RNU1-52P, INO80C, IGFL1, LBR, MIR9-1, PAG1, SALL4, RNU6-971P, TIMM8A, LINC01806, CDKN1B,
APOLD1, RN7SL424P, GUCY2EP, RDX, DMBT1, HROB, METTL24, LINC01780, RNU6-487P, OTOGL, SNORA74D, AQP4-AS1, TMEM255A, SAMD8, LINC02275, RN7SL79P, RN7SKP16, SMAD6, GALNT12, LINC02089, MKRN1, GDNF-AS1, RPS14, MORF4L2, RNU6-13P,
RNU6-844P, KCTD6, RNF112, RHOBTB3, LRP6, PKIG, CHN2, MIR6512, GPR19, LINC00111, DRD3, LINC02052, GDNF, RNY1P3, RN7SL741P, SLC9A9, LINC02285, MRPS11, MRPL46, SEL1L, LNCAROD, RTN4RL1, RNU6-1304P, MORF4L2-AS1, MIR4492,
PHF12, IGF2BP3, L1TD1, APOL3, GNG4, CTIF, LINC01438, TMEM92-AS1, RN7SL635P, CCAR2, PKP2, RNVU1-34, TNFRSF1A, BAG3, PIPOX, MBNL1-AS1, PCAT1, RNU6-535P, CHURC1-FNTB, RPL17, FZD7, PTP4A2, IBTK, RPL17-C18orf32, LINC01339,
ARHGEF15, HDC, C5orf63, GLI2, LMCD1, CHURC1, HEG1, DLGAP1-AS2, MDS2, LRATD2, CYP8B1, ARRB1, PTPN13, RNU6-590P, LINC02409, AFAP1L1, BNC2-AS1, MAPK10, PCED1B-AS1, JADE2, CXXC4, RN7SL391P, AFF1, MIR1915HG, KCNQ5-IT1,
RNU4-11P, CALB1, RNU6-560P, SNHG4, LINC01914, SSTR2, RNU6-826P, SLC40A1, SNORD58B, CHD9, RNU6-836P, UQCRHL, SACM1L, PLCB1, LINC01210, HOXB13, RN7SL518P, RNU6-110P, LINC00558, TTI2, LIMD1-AS1, EMSY, SNORD13, TMEM185A, SNORD58A,
RNU6-660P, C1orf21, MIR1915, PKIA-AS1, RIPPLY1, ANXA13, GJD4, MEIS1, MEIS1-AS3, GPC4, TPM1-AS, RREB1, RNA5SP451, IER2, DNAJB12, HSPA12A, RNU7-197P, STX10, VCF2, LINC02235, LEPR, MIR5787, ENO4, PABIR2, DPPA2,
LEPROT, RNU7-79P, LMO7DN, RNA5SP90, PIM1, ACSL3, LINC01900, MIR4429, RN7SL174P, RN7SKP204, FSHR, ITGA5, LINC01154, CFLAR-AS1, MYL4, NDST2, NRDE2, RNU1-75P, RN7SL263P, ANTXR2, LINC02332, CD55, LHX5-AS1, MIR326, SLU7,
PTTG1, CD8A, CXXC4-AS1, PHLDA1, TESC, TESC-AS1, TIPRL, MIR3605, LHX5, PPP2R2B, KRT18, LINC02443, SEZ6, XIST, RNA5SP222, MIR3185, HMGA2, LINC01816, PABIR3, MIR1262, RNU5A-7P, NODAL, GNAI2, RN7SL541P, LINC00850,
KIFC3, GJB5, LINC02419, LINC02205, RN7SL601P, RN7SKP11, PRDM5, KRT8, PDHB, RNU6-1064P, AP1S2, ABR, DUSP13B, RN7SL688P, KICS2, RNU6-702P, WSB2, ANKS6, PRAC2, FZD5, TSPAN5, SNORD58C, SNORA20B, INPP4A, MIR4713,
CCDC90B, SNTN, RNU6-131P, LINC01475, PRAC1, SLC25A13, TRAC, LINC02422, ATP6V0D2, DIRC3-AS1, GPR78, MYO18B, RNA5SP137, YPEL5, CLDND1, LINC02433, RN7SL255P, ATP1B4, HAND1, TCF7L1-IT1, LINC02161, LINC02302, TUSC8, LTBR, PDGFRA,
CHMP1B, LINC01571, MB21D2, BTBD10, CCR5, SNORA63D, LINC00332, TCF7L2, MESP1, RNA5SP330, ALS2, LINC02360, CITED2, LINC01479, KIAA1614, FABP5, DCAF5, LINC02214, RN7SL208P, SCNN1A, ARV1, MIR1539, LINC00380, TLE1, TTC13,
C18orf32, ST8SIA6-AS1, TAS2R16, SMC6, TDRD7, LINC02490, BTG2, RNU6-1035P, PTPRJ-AS1, DUSP4, DPH1, TRABD2A, TMSB10, MLLT10, ADAMTS18, FOXG1-AS1, MIR4709, RN7SL197P, MIR6081, RNU6-20P, LINC00881, BTG2-DT, FOXG1, RNU6-999P, CPE,
TRAJ1, TLCD1, LRTM1, CXCL12, MAN1A1, CD300E, SPART-AS1, RNU6-1328P, SORBS1, RN7SL815P, CPD, ASIC4, CYSLTR2, ERICH2, MIR4795, PDLIM2, NKX2-3, AJUBA, UBE2E2-DT, UBE2E2, STX16-NPEPL1, RN7SKP48, LINC01767, ETV7, CAPN14,
COPS4, RNU6-229P, STX16, PLCE1-AS2, DNAH9, PODXL, NUF2, ST6GAL1, GJB4, HGF, SLC22A23, ZIC5, EHD3, PSMB11, NEK8, TRAJ2, RNU6-532P, RNU6-400P, H4C2, NOG, LINC02195, AKR1D1, PPP2R1B, ZNF462, SLC1A1,
RNA5SP362, KRT19, PCAT18, CLDN2, CREB3L2, PAX2, NIN, LINC00844, ST3GAL2, C8B, LINC01747, MIR422A, LIN28A, IQCF3, ARGLU1-DT, MIR3615, NHERF1, ME3, DENND2D, BUB1, CHMP1B-AS1, LINC01441, TPM1, TLE5, SLC35A3,
ATP2B4, STX3, KCNE5, ETV5, OR10D3, TRAJ3, SLC16A5, ATP5PD, LINC01338, BACE1-AS, F3, LCA5L, CD28, LINC01415, ID1, MIR3193, SH3BGR, CHMP2B, UQCRFS1, MIR1273H, NOVA1-DT, RNY4P14, FBLN2, SIX4, FGR,
B4GALT4-AS1, CNTFR-AS1, LINC00572, GLIS3-AS1, GRID1-AS1, C10orf55, SNORD4B, RNY4P28, SKIDA1, LINC01830, MYOZ3, ITGB6, MANEA-DT, RN7SKP208, SNORD42A, STK3, RN7SKP61, MIR8081, ZIC2, H3C2, HYMAI, NOVA1, RN7SL40P, GMCL1, LINC01629,
OR51M1, PTCHD1, MANEA, ADGRF4, LINC01688, PNMT, AUTS2, NTN1, MDN1, DHTKD1, TRAJ4, LINC01392, MIR4512, MPZL1, OR6M1, LMNB1-DT, RN7SL494P, LINC02069, BRINP2, CADM1, LINC01068, RNU6-1138P, KCNQ5, THOC7-AS1, PKHD1L1,
RNU6-1116P, LMNB1, LINC01700, MIR4785, OSR2, H2AC4, SNORD4A, ADAMTS3, CISD1, PHACTR2, SOX14, LINC00384, JARID2-AS1, TGFBR2, CDCA7L, KCNJ5, AKAP19, ATP13A3, SPATA24, CXCR4, SEMA5B, AMFR, CDK3, RNU6-439P, RNU6-580P,
IPMK, LINC01416, FMN1, LINC02288, LINC01630, S100Z, RNA5SP478, FAM186A, TREM2, TREML1, MIR6508, TPRXL, CLMP, DAOA, RMST, RNU4ATAC8P, GMNC, TNFSF15, RNA5SP49, PELI1, SH3RF3-AS1, GMEB1, MMP26, RNU6-953P, LMOD2,
ZNF516-DT, LINC00682, STAT3, CDK15, TMEM63A, VIPR2, RNU6-1098P, SH3RF3, RNU6-1109P, WNT8A, TMEM260, ZNF516, CBX3, SNAPC5, PMFBP1, CLYBL-AS1, BNIP2, OPN3, RNU6-61P, LINC01871, HNRNPA2B1, MIR671, COL19A1, ZBTB40, VWA5A,
SEPTIN6, SIL1, BCYRN1, RNU6-384P, FBXO46, PTPRJ, MATR3, SNORD42B, RNU6-364P, RN7SL74P, LIN28B, LINC02120, MIR1282, HYPK, LINC02289, TBKBP1, KCNS3, RN7SL364P, PELO, THUMPD2, PROB1, STIM2, ITGA1, MIR4472-2, MECR,
LINC01038, TRAJ5, FAM234B, PPM1H, DNASE1L3, OGFOD1, KIAA0319, FEZ1, SPRY2, DAD1, MIR4731, LINC00276, TMEM154, SHC1, RPPH1-2P, NUDT21, MIR891A, LINC01412, LINC00400, GAL3ST4, PKM, LINC01843, CKS1B, CCDC34, KDM2B,
LINC00924, KLHL14, LINC02364, TM4SF18, F2RL1, RPL23A, H4C1, MIR548AO, TP53, LINC00265, MIR4452, RNU6-23P, CCRL2, CCNG1, RAB3B, RNA5SP48, RN7SL290P, TNP1, AHDC1, HS6ST2-AS1, LINC01934, PKN3, LINC02450, JARID2, RN7SKP142,
ASCL3, LINC00544, SYNC, UPF2, MIR575, USP24, MIR4422HG, MIR4422, CSTF2, MAPK1, TOMM34, MIR633, RNU6-793P, THUMPD3-AS1, GPC2, LINC00298, DIAPH2, THOC7, RNU6-800P, MIR586, ATG4C, STAG3, EXTL1, LINC00626, AKAP1,
RAB34, CUZD1, IRF2BPL, UNC5C, CD99L2, TRAJ6, DOP1A, MEIOSIN, MIR4258, LINC01198, RN7SL573P, RPRM, SETD5, ZSCAN26, LINC01124, SCUBE2, RNA5SP347, RN7SKP167, SCN5A, WDR74, RNU2-2, H3C1, TUSC7, LINC01649, RN7SKP253,
DPY19L3, RNU6-1122P, IL12RB2, LINC00398, H2BC3, H3C3, LINC02384, MIR4300HG, AMOTL1, RNU6-1197P, LINC02093, RNA5SP87, MAP2K6, HSBP1, WRAP53, RNU6-461P, RNY3P9, HSD3B2, LRIG2, PPP2R5A, RRBP1, LARP4, LARGE1, DLGAP1-AS4, RNU2-15P,
ID3, BRWD3, ATP6V1E2, RHOQ, MIR1275, BMP5, TMTC3, MIR3194, GLP2R, ATP13A3-DT, DPP4, AUNIP, RN7SKP154, GSG1L2, LINC02075, CHI3L2, CEP290, IGFN1, FAM24B, RNU6-171P, ADD3-AS1, NEDD9, CLMAT3, SP5, LINC02421,
RNU6-320P, SPRY4, SETD4, RNA5SP385, DAW1, RNU6-1242P, MIR28, GOSR2, C11orf16, RNU6-497P, DLST, SFSWAP, COG1, PRICKLE2-AS2, RN7SL30P, KRT15, SNUPN, LINC00251, LINC01884, ALPL, TRAJ7, MIR5702, SPRY4-AS1, RNU6-279P, CADM2,
AOPEP, LINC00989, NAB1, RNA5SP210, MITF, RN7SL659P, SERINC4, RNU2-13P, EFCAB13, MIR760, MIR216B, HOPX, CBLN2, RNU6-832P, NRIP1, SLAMF8, AFP, RNU7-143P, SNORA10B, LINC00385, RNU4-1, SPTAN1, ZNF81, RN7SKP43, FOXH1,
MIR3672, MNAT1, FGF17, EFNB1, TAB2, PDE2A, GPR183, RN7SL592P, LINC00923, CFAP221, MIR5689HG, IKZF2, LINC00934, RNU11, MEIS1-AS2, ESRRB, FBXW11, PACC1, TFAP2A, PCBP1-AS1, BCAR3, WNT2B, SP8, LINC01102, RNU4-2,
STK4-DT, LINC01814, RNU6-1046P, TRAPPC14, LINC02020, CTSK, CNTFR, AACS, STK4, TCL6, H1-2, LARP1, UBE3D, FRZB, ARAP1-AS1, LINC00518, CAMK2A, LINC01657, PPP1R16A, BTN3A2, H1-1, KCNK5, RNA5SP35, PGBD1, GPATCH2L,
PLAU, LINC01992, MIR561, GOLIM4, MIR5583-1, ZFHX4-AS1, RNA5SP85, ARID1A, ANK2, EVI5, PPP1R9B, IGSF21, LINC01411, MIR4491, GHET1, EBF2, IL33R, IL18R1, DMBX1, MIR4476, FGF6, SLC5A12, RNY1, ZBED8, RNU6-522P,
MIR4658, EPHA2, SEC24B, RGS13, TMEM198, RNU6-12P, SEC24B-AS1, TPH2, TRAJ9, RN7SL728P, SLC45A3, NT5C2, RNA5SP231, MIR3175, TANC1, RN7SL380P, CD4, RNU2-51P, EPB41L3, CDK17, DPY19L1, CHPF, KCNQ1OT1, LINC01603, LIX1,
SALL2, HMGCR, ENOX1-AS1, RNU6-230P, OR51J1, GDF3, KCNJ12, RN7SL636P, ZFHX4, DMRTB1, YAP1, LINC00376, RPS28, NOD1, A3GALT2, SEMA6D, SET, VRTN, ABCD4, PLEKHG6, DAAM1, SLC36A3, NAA40, ANKEF1, LINC00297,
PARAL1, MARCHF8, DHRS3, NDUFA7, DHX8, AQP6, TCAP, BOC, EFCAB14-AS1, RALB, GAS7, ITSN2, TNFRSF11A, ZNF80, ITGA6, LINC00370, RN7SKP85, LINC00911, C5orf58, ATPAF1, C1D, ABCC5-AS1, CITED4, SMARCD3, SLC47A1,
RNA5SP486, ZBTB8B, LYST, ANKDD1B, DKK4, ATL2, CLIP2, LINC02373, RNY3, RN7SL122P, GULP1, RNU6-463P, SLC8A1-AS1, PPP1R16B, MIR8068, SLC25A25, NAIF1, SETBP1, SERTM2, ANKRD42, RHOF, CASP8AP2, TGFA-IT1, KIT, DMTN,
LINC01551, NXT2, RN7SL753P, STRA6, TLE3, APC, SMARCA5-AS1, SMARCA5, LINC02435, GPA33, MRPL44, RNU6-460P, CHD2, RNU6-1082P, PLEK, TRAJ10, GNG10, GFRA3, MAGEB17, RNU6-347P, RNU7-6P
